Gene list: NON RARE IN EUROPE: Celiac disease ORPHA:555
Species: Homo sapiens
Database: Enrichr library Orphanet Augmented 2021
Set type: genes associated with a disease
Resource: http://www.orphadata.org/

Genes (103):
- HLA-DQB1 (major histocompatibility complex, class II, DQ beta 1)
- FCGR2B (Fc gamma receptor IIb)
- IGHG1 (immunoglobulin heavy constant gamma 1 (G1m marker))
- IRAG2 (inositol 1,4,5-triphosphate receptor associated 2)
- CYTIP (cytohesin 1 interacting protein)
- JAML (junction adhesion molecule like)
- PARVG (parvin gamma)
- WDFY4 (WDFY family member 4)
- CD74 (CD74 molecule)
- HCK (HCK proto-oncogene, Src family tyrosine kinase)
- KLHL6 (kelch like family member 6)
- ARHGAP30 (Rho GTPase activating protein 30)
- CD84 (CD84 molecule)
- CTSS (cathepsin S)
- CIITA (class II major histocompatibility complex transactivator)
- TLR7 (toll like receptor 7)
- ALOX5 (arachidonate 5-lipoxygenase)
- GBP4 (guanylate binding protein 4)
- CD53 (CD53 molecule)
- SIGLEC10 (sialic acid binding Ig like lectin 10)
- HCLS1 (hematopoietic cell-specific Lyn substrate 1)
- BIN2 (bridging integrator 2)
- LAIR1 (leukocyte associated immunoglobulin like receptor 1)
- RNASE6 (ribonuclease A family member 6)
- CD48 (CD48 molecule)
- NAPSB (napsin B aspartic peptidase (pseudogene))
- RASAL3 (RAS protein activator like 3)
- TRAF3IP3 (TRAF3 interacting protein 3)
- LAPTM5 (lysosomal protein transmembrane 5)
- MS4A6A (membrane spanning 4-domains A6A)
- ENTPD1 (ectonucleoside triphosphate diphosphohydrolase 1)
- CD86 (CD86 molecule)
- CD180 (CD180 molecule)
- SLAMF1 (signaling lymphocytic activation molecule family member 1)
- HLA-DQA1 (major histocompatibility complex, class II, DQ alpha 1)
- GPR183 (G protein-coupled receptor 183)
- FGL2 (fibrinogen like 2)
- IL10RA (interleukin 10 receptor subunit alpha)
- FGR (FGR proto-oncogene, Src family tyrosine kinase)
- IL16 (interleukin 16)
- MS4A14 (membrane spanning 4-domains A14)
- ITGAL (integrin subunit alpha L)
- HLA-DRB1 (major histocompatibility complex, class II, DR beta 1)
- PTPRC (protein tyrosine phosphatase receptor type C)
- LSP1 (lymphocyte specific protein 1)
- CCR5 (C-C motif chemokine receptor 5)
- CYBB (cytochrome b-245 beta chain)
- TAGAP (T cell activation RhoGTPase activating protein)
- DOCK8 (dedicator of cytokinesis 8)
- LCP2 (lymphocyte cytosolic protein 2)
- GIMAP5 (GTPase, IMAP family member 5)
- FCER1G (Fc epsilon receptor Ig)
- CD300A (CD300a molecule)
- IGSF6 (immunoglobulin superfamily member 6)
- MYO1F (myosin IF)
- PLEK (pleckstrin)
- FCGR2C (Fc gamma receptor IIc (gene/pseudogene))
- MS4A1 (membrane spanning 4-domains A1)
- PIK3R6 (phosphoinositide-3-kinase regulatory subunit 6)
- IGHM (immunoglobulin heavy constant mu)
- MYO1G (myosin IG)
- IRF8 (interferon regulatory factor 8)
- AOAH (acyloxyacyl hydrolase)
- SLAMF7 (SLAM family member 7)
- SASH3 (SAM and SH3 domain containing 3)
- SCIMP (SLP adaptor and CSK interacting membrane protein)
- NCF4 (neutrophil cytosolic factor 4)
- ADA2 (adenosine deaminase 2)
- FCGR3A (Fc gamma receptor IIIa)
- IGKC (immunoglobulin kappa constant)
- GIMAP4 (GTPase, IMAP family member 4)
- CD52 (CD52 molecule)
- TASL (TLR adaptor interacting with endolysosomal SLC15A4)
- MS4A7 (membrane spanning 4-domains A7)
- NCKAP1L (NCK associated protein 1 like)
- TYROBP (transmembrane immune signaling adaptor TYROBP)
- CLEC7A (C-type lectin domain containing 7A)
- SPI1 (Spi-1 proto-oncogene)
- LILRB2 (leukocyte immunoglobulin like receptor B2)
- ITGAM (integrin subunit alpha M)
- LILRB1 (leukocyte immunoglobulin like receptor B1)
- IKZF1 (IKAROS family zinc finger 1)
- NCF1 (neutrophil cytosolic factor 1)
- LY86 (lymphocyte antigen 86)
- LILRB4 (leukocyte immunoglobulin like receptor B4)
- GIMAP8 (GTPase, IMAP family member 8)
- NCF1B (neutrophil cytosolic factor 1B (pseudogene))
- HAVCR2 (hepatitis A virus cellular receptor 2)
- NCF1C (neutrophil cytosolic factor 1C (pseudogene))
- MNDA (myeloid cell nuclear differentiation antigen)
- CSF2RB (colony stimulating factor 2 receptor subunit beta)
- PIK3R5 (phosphoinositide-3-kinase regulatory subunit 5)
- RGS1 (regulator of G protein signaling 1)
- CCL4 (C-C motif chemokine ligand 4)
- GPR65 (G protein-coupled receptor 65)
- ITGAX (integrin subunit alpha X)
- LST1 (leukocyte specific transcript 1)
- SNX20 (sorting nexin 20)
- ARHGAP9 (Rho GTPase activating protein 9)
- MPEG1 (macrophage expressed 1)
- AIF1 (allograft inflammatory factor 1)
- FGD2 (FYVE, RhoGEF and PH domain containing 2)
- CYTH4 (cytohesin 4)
